Organism: Danio rerio
Source: FishEnrichr library GO Molecular Function 2018
Set type: genes annotated to a Gene Ontology molecular function

Genes (27):
- ackr3a (atypical chemokine receptor 3a)
- ackr3b (atypical chemokine receptor 3b)
- ackr4a (atypical chemokine receptor 4a)
- ackr4b (atypical chemokine receptor 4b)
- cabz01093075
- ccr10 (C-C motif chemokine receptor 10)
- ccr11
- ccr12a (chemokine (C-C motif) receptor 12a)
- ccr12b
- ccr6a (C-C motif chemokine receptor 6a)
- ccr6b (C-C motif chemokine receptor 6b)
- ccr7 (C-C motif chemokine receptor 7)
- ccr8
- ccr9a (C-C motif chemokine receptor 9a)
- ccr9b (C-C motif chemokine receptor 9b)
- cmklr1 (chemokine-like receptor 1)
- cxcr2 (C-X-C motif chemokine receptor 2)
- cxcr3
- cxcr4a (C-X-C motif chemokine receptor 4a)
- cxcr4b (C-X-C motif chemokine receptor 4b)
- cxcr5 (chemokine (C-X-C motif) receptor 5)
- LOC101887081 (atypical chemokine receptor 2)
- ora5 (olfactory receptor class A related 5)
- rxfp3 (relaxin family peptide receptor 3)
- si:ch73-160i9
- xcr1a.1 (chemokine (C motif) receptor 1a, duplicate 1)
- xcr1b

Gene list: C-C chemokine receptor activity (GO:0016493)
